# trochlear motor nucleus

Organism: Danio rerio
Source: Alliance of Genome Resources curated wild-type expression
Aspect: zebrafish anatomy

Genes expressed here (6):
- phox2a (paired like homeobox 2A): (Pharyngula:Prim-15, RNA in situ) PMID:17088561; (Hatching:Pec-fin, RNA in situ) PMID:12736211; 12 more
- phox2bb (paired like homeobox 2Bb): (Pharyngula:Prim-5, RNA in situ) PMID:10595509; (Adult, RNA in situ) PMID:22473338; 1 more
- mdga2a (MAM domain containing glycosylphosphatidylinositol anchor 2a): (Hatching:Long-pec, RNA in situ) PMID:25572423
- tac1 (tachykinin precursor 1): (Adult, RNA in situ) PMID:22430310
- isl1a (ISL LIM homeobox 1a): (Hatching:Long-pec, RNA in situ) PMID:20533356
- pcdh19 (protocadherin 19): (Adult, RNA in situ) PMID:25612302

Identifier: ZFA:0000450
Synonyms: motor nucleus IV; nIV
Parent terms: is a tegmental nucleus; part of tegmentum
